Tmem2
Mus musculus, miEAA, miRTarBase mature

microRNAs (4):
- mmu-let-7b-5p
- mmu-miR-149-5p
- mmu-miR-425-5p
- mmu-miR-7b-5p
